# posterior lateral plate mesoderm

Organism: Danio rerio
Source: FishEnrichr library Phenotype GeneRIF
Set type: genes linked to the term through PubMed papers that mention both

Genes (16):
192346 bmp2b cdh2 cyp26a1 dyrk2 eaf1 eaf2 fli1 hand2 isl2a lef1 mustn1a mustn1b osr1 tbx16 wnt8a
